microRNA set: positive regulation of neuroinflammatory response (GO:0150078)
Species: Homo sapiens
Database: miEAA, GO Annotations mature

microRNAs (3):
hsa-miR-128-3p, hsa-miR-142-3p, hsa-miR-206
